Brachypelma albopilosum: curated Gene Ontology annotations
Source: UniProt-GOA
Evidence codes: EXP inferred from experiment

extracellular region (cellular component, GO:0005576)
- P0DUC0 (U1-theraphotoxin-Tal1a): located in, EXP PMID:25329070
